Disease: Meckel syndrome 11
Species: Mus musculus
Database: Alliance of Genome Resources disease annotations
Description: A Meckel syndrome that has material basis in homozygous mutation in the TMEM231 gene on chromosome 16q23.
Identifier: DOID:0061296
Synonyms: Meckel Syndrome, Type 11; MKS11
Parent terms: is a autosomal recessive disease; is a Meckel syndrome
Evidence codes: IEA electronic annotation

Associated genes (1):
- Tmem231 (transmembrane protein 231): implicated via orthology, IEA based on TMEM231 (Hsa)
